Organism: Homo sapiens
Source: ChEA3 tissue library, breast
Content: genes co-expressed with the factor in samples of this tissue

Co-expressed genes (299):
NYAP1, DUSP26, OR1L6, OR11H4, OR10AB1P, OR4D1, CIMIP7, OR4C2P, OR4C50P, MT1JP, BMS1P21, RP11-468N14.6, MTND6P1, MIPEPP2, AC008173.1, OR5D3, RP11-703P11.1, PIGPP2, OR4S2, RPS15AP7, OR7G15P, C11orf42, RPA2P2, GAPDHP34, RP1-127L4.10,
OR10J1, PRSS58, RP11-432M8.1, OR2AT2P, RP11-548K12.12, OR13C7, SLCO3A1, OR4D2, OR52H2P, MTCO2P6, ATG3P1, USF2, MIX23P2, OR9M1P, RP11-147B8.1, UBQLN3, AMELY, FDPSP6, RP11-30P21.2, OR2M7, OR2AM1P, SIGLEC7, CTD-2533K21.3, TPM3P3, RCVRN,
OR2S2, RP11-308N19.5, GPR6, KCNJ18, DNAJC19P9, RPS23P1, RP11-306K13.1, RP11-125H8.1, IGLV8OR8-1, RP11-611O2.2, RP11-235D19.4, OR7G3, DLG4, CTD-2620I22.2, OR8T1P, RNF157, HSPD1P14, C16orf90, CCDC70, PTTG2, RP11-40H19.1, RP11-632K21.3, RP11-558F24.2, SOX30, LHX5,
RBM17P3, OR7E148P, OR10J8P, OR10J3, RP11-548K12.13, RP11-494M8.1, HK2P1, CFAP65, NAB2, OR52Z1, FSHB, TSKS, ABHD17AP4, OR2T34, AP004289.2, RP11-456N14.6, OR4D7P, RTL1, BTF3P11, COX6CP2, OR2F1, RP11-747I9.1, RBM22P12, OR3A1, GGT7,
HROB, NRXN1, RP11-384B12.2, ENO4, KCTD8, RP11-265B8.5, AC006026.9, OR52N4, RP11-560I19.2, CACYBPP1, OR1J1, RP1-142F18.2, GPR45, RP11-735A19.2, TAAR8, CCDC60, CTNND2, OR7A3P, NDUFS8, SLC16A6P1, EEF1A1P32, SYT2, SLC10A4, DUX4L4, PITPNM2,
GJA8, RP11-368M16.10, FAM27E3, OR7C2, OR2D2, C22orf31, CYP26A1, FOXB2, CTD-2613O8.1, AC108938.5, KCNG2, CNGA2, SIGLEC17P, BHLHE22, MRPS11P1, IFITM5, NPM1P10, KDM4E, RP11-178D12.2, RP11-452K12.6, CTD-2290P7.1, CAMKV, CTD-2054N24.1, RPL7P34, ZNF736P9Y,
CTD-2270N23.1, CACNA1I, BRD7P2, HMX3, RPSAP44, GTF3AP1, RABEPKP1, HNRNPCP3, FAM186B, AP1B1P1, R3HDM2P2, ASIC5, PGAM2, OR51D1, PGAM1P5, SPRR2B, ARMC12, EEF1A1P33, NDFIP1P1, OR10J2P, KLF7, OR52K3P, KLF7P1, NPM1P17, RP11-173G21.1,
ULBP3, RP11-69L16.5, OR52U1P, ADRA1A, AC092573.2, CH507-210P18.3, VEZF1P1, CCL15, MAP2K4P1, HNRNPCP7, C1QL4, NAP1L5, SSU72L6, RP11-6L6.2, MTCO1P31, TTC9B, KCNMB2, SPATC1, SERTM1, FEZF1, ACOD1, TRAV13-2, AC115115.4, TRPM3, SAP18P2,
OR2T6, KCNQ4, RP11-341A11.3, CRYBA1, OR52E8, OR2AT1P, OR1E3, ARMH4, OR8C1P, AAAS, PRKACG, KLF16, RP11-973N13.2, IGHV1OR15-9, CELF3, MTCO1P6, TGFB1, RP11-249L12.1, SPRR2F, RP11-358N4.3, DNAI1, OR52E5, OR52K2, RP4-576H24.4, RPL7AP6,
MT1M, AC012497.2, RP11-134E15.2, AKAP3, PPP1R2B, GRIK4, LSM7, PABPC1L2A, CD2BP2, AC005559.3, TCP11X3P, SST, OR11H7, RP11-497J7.1, RHOH, LRFN1, TARDBPP2, CHTF8P1, RP3-348I23.3, ISL2, FRZB, SALL4P1, CA15P2, EEF1A1P42, ZSWIM9,
ABCF2P1, RBM10, CTD-3162L10.5, PAPPA2, OR2T3, DMRTC1, GRIN2A, AKR1B1P7, RP11-241F15.5, RP11-401E5.2, UNC5CL, GRIN2D, RPE65, OR10Q2P, NTRK3, PM20D1, WRAP53, VSX2, TMEM196, KDM3A, OR1E1, CFL1P4, DQX1, TULP1, PHF2,
MAPKAPK3, SIRPAP1, OR4C6, EEF1A1P27, FMO6P, OR5AP1P, PDE11A, SOX14, VPS35P1, ATXN7L2, SCN5A, DMAC2, RPL7P20, GARIN2, RXFP3, SCN7A, MYLKP1, CCDC134, KLK13, ADAT3, HNRNPKP4, RP11-834C11.7, MYBPH, SUMO2P3

Transcription factor: FEV (FEV transcription factor, ETS family member)
